# PMC6044037-12864 2018 4895 MOESM6 ESM.xlsx-A549 Down AN-ens Gene

Organism: Homo sapiens
Source: Enrichr library Rummagene signatures
Set type: gene sets mined from supplementary tables of open-access papers
Resource: https://rummagene.com/

Labelled down (21):
- ADHFE1 (alcohol dehydrogenase iron containing 1)
- JAKMIP3 (Janus kinase and microtubule interacting protein 3)
- SFTPC (surfactant protein C)
- CRYBB3 (crystallin beta B3)
- SPATA22 (spermatogenesis associated 22)
- IL23A (interleukin 23 subunit alpha)
- KITLG (KIT ligand)
- TTC9B (tetratricopeptide repeat domain 9B)
- MAT2A (methionine adenosyltransferase 2A)
- CCDC200 (coiled-coil domain containing 200)
- COLEC11 (collectin subfamily member 11)
- TNFRSF25 (TNF receptor superfamily member 25)
- UBAP1L (ubiquitin associated protein 1 like)
- ALPI (alkaline phosphatase, intestinal)
- MCAM (melanoma cell adhesion molecule)
- KLK14 (kallikrein related peptidase 14)
- ALDH3B2 (aldehyde dehydrogenase 3 family member B2)
- MAPK10 (mitogen-activated protein kinase 10)
- GABRE (gamma-aminobutyric acid type A receptor subunit epsilon)
- ALPG (alkaline phosphatase, germ cell)
- ALPP (alkaline phosphatase, placental)

Study: PMC6044037
